spermatid nucleus elongation
Homo sapiens, Gene Ontology annotations

The change in shape of the spermatid nucleus from a spherical structure to an elongated organelle, during the latter part of spermatid differentiation.

Identifier: GO:0007290
Synonyms: spermatid nuclear elongation
Parent terms: is a nucleus organization; part of spermatid nucleus differentiation
Aspect: biological process
Evidence codes: IBA biological aspect of ancestor; IMP mutant phenotype; ISS sequence or structural similarity

Genes annotated directly (2):
- H1-7 (H1.7 linker histone): involved in, ISS PMID:15710904
- TNP1 (transition protein 1): involved in, IMP PMID:10781074; IBA
